# endometrial cancer

Organism: Mus musculus
Source: Rat Genome Database disease ontology annotations
Further genes annotated only to more specific terms: 8037
Evidence codes: IAGP association of genotype and phenotype; IMP mutant phenotype; ISO sequence orthology

A uterine cancer that is located in tissues lining the uterus.

Genes annotated directly (75):
- Pole (polymerase (DNA directed), epsilon): ameliorates, ISO PMID:29559562; ISO PMID:29659608 | disease progression, ISO PMID:31866764 | onset, ISO PMID:25224212
- Fgf1 (fibroblast growth factor 1): disease progression, ISO PMID:8685603
- Chi3l1 (chitinase 3 like 1): severity, ISO PMID:17023034
- Smad7 (SMAD family member 7): disease progression, ISO PMID:15661223
- Egf (epidermal growth factor): severity, ISO PMID:19319135
- Cdc25b (cell division cycle 25B): ISO PMID:14559803
- Pten (phosphatase and tensin homolog): IAGP from MouseDO
- Tymp (thymidine phosphorylase): ISO PMID:18348659
- Msh3 (mutS homolog 3): ISO from OMIM; ISO from ClinVar PMID:11470537
- Afp (alpha fetoprotein): severity, ISO PMID:17659325
- Timp4 (tissue inhibitor of metalloproteinase 4): ISO PMID:15273280
- Pik3r1 (phosphoinositide-3-kinase regulatory subunit 1): ISO PMID:21984976
- Socs2 (suppressor of cytokine signaling 2): ISO PMID:15159323
- Mlh3 (mutL homolog 3): susceptibility, ISO from OMIM
- Hoxb13 (homeobox B13): ISO PMID:15756448
- Cd59b (CD59b antigen): ISO PMID:10637067
- Sult1e1 (sulfotransferase family 1E, member 1): ISO PMID:18318428
- Jak1 (Janus kinase 1): severity, ISO PMID:29121062
- Cdkn2a (cyclin dependent kinase inhibitor 2A): ISO PMID:18558284
- Comt (catechol-O-methyltransferase): ISO PMID:12810635 | susceptibility, ISO PMID:17442187
- Notch4 (notch 4): ISO PMID:11078798
- Bst2 (bone marrow stromal cell antigen 2): ISO PMID:22729361 | treatment, ISO PMID:22729361; ISO PMID:26498112
- Adrb3 (adrenergic receptor, beta 3): susceptibility, ISO PMID:15743038
- Wt1 (WT1 transcription factor): disease progression, ISO PMID:19443388
- Stk11 (serine/threonine kinase 11): IAGP from MouseDO; IAGP PMID:18245476; ISO PMID:18245476
- Notch1 (notch 1): ISO PMID:11078798
- Bcl2l1 (BCL2-like 1): ISO PMID:17311011
- Tnfrsf1b (tumor necrosis factor receptor superfamily, member 1b): ISO PMID:8920779
- Ang (angiogenin, ribonuclease, RNase A family, 5): ISO PMID:9119882
- Tff1 (trefoil factor 1): ISO PMID:10835496
- Mir21a (microRNA 21a): ISO PMID:33408517
- Smad3 (SMAD family member 3): ISO PMID:12883738
- Tnfrsf1a (tumor necrosis factor receptor superfamily, member 1a): ISO PMID:8920779
- Pgm1 (phosphoglucomutase 1): ISO PMID:508567
- Arid1a (AT-rich interaction domain 1A): onset, ISO PMID:23887303
- Ghrh (growth hormone releasing hormone): ISO PMID:10022420; ISO PMID:15784701
- Ugt1a1 (UDP glucuronosyltransferase 1 family, polypeptide A1): ISO PMID:18349273
- Apex1 (apurinic/apyrimidinic endonuclease 1): ISO PMID:11465542
- Smad2 (SMAD family member 2): ISO PMID:12883738
- Cyp19a1 (cytochrome P450, family 19, subfamily a, polypeptide 1): ISO PMID:18497059
- Htra2 (HtrA serine peptidase 2): ISO PMID:19424634
- Ar (androgen receptor): ISO PMID:15721279
- Rnf43 (ring finger protein 43): ISO PMID:25344691
- Il10 (interleukin 10): ISO PMID:9119882
- Trp53 (transformation related protein 53): IAGP from MouseDO
- Shbg (sex hormone binding globulin): ISO PMID:17315164
- Spag9 (sperm associated antigen 9): ISO PMID:24460345
- Mmp7 (matrix metallopeptidase 7): disease progression, ISO PMID:17352221
- Errfi1 (ERBB receptor feedback inhibitor 1): IAGP from MouseDO
- Lta (lymphotoxin A): susceptibility, ISO PMID:17045328
- Cyp1a1 (cytochrome P450, family 1, subfamily a, polypeptide 1): ISO PMID:18318428
- Runx1 (runt related transcription factor 1): ISO PMID:33408517
- Fgfr2 (fibroblast growth factor receptor 2): ISO from ClinVar PMID:10067911
- Cd9 (CD9 antigen): ISO PMID:11505398
- Pik3cd (phosphatidylinositol-4,5-bisphosphate 3-kinase catalytic subunit delta): ISO PMID:21478295
- Sult1a1 (sulfotransferase family 1A, phenol-preferring, member 1): ISO PMID:16985250
- Bag1 (BCL2-associated athanogene 1): ISO PMID:15297164
- Akt2 (Akt serine/threonine kinase 2): severity, ISO PMID:22146979
- Rad21 (RAD21 cohesin complex component): onset, ISO PMID:25546926
- Msh6 (mutS homolog 6): ISO from OMIM; ISO from ClinVar PMID:18269114
- Bad (BCL2-associated agonist of cell death): disease progression, ISO PMID:24645842
- Brca2 (breast cancer 2, early onset): ISO PMID:10451700
- Pik3ca (phosphatidylinositol-4,5-bisphosphate 3-kinase catalytic subunit alpha): ISO from ClinVar
- Chek1 (checkpoint kinase 1): ISO from ClinVar PMID:26845104
- Mre11a (MRE11A homolog A, double strand break repair nuclease): ISO PMID:15048091; ISO from ClinVar PMID:23080121
- Apc (APC, WNT signaling pathway regulator): ISO PMID:15951972; ISO from ClinVar PMID:26845104 | severity, IMP PMID:23288720; ISO PMID:29876005 | treatment, ISO PMID:22907428
- Cyp1a2 (cytochrome P450, family 1, subfamily a, polypeptide 2): ISO PMID:18497059
- Fgf2 (fibroblast growth factor 2): disease progression, ISO PMID:8685603
- Cdh1 (cadherin 1): ISO from OMIM
- Pik3cb (phosphatidylinositol-4,5-bisphosphate 3-kinase catalytic subunit beta): onset, ISO PMID:28002804
- Cdc25c (cell division cycle 25C): ISO PMID:12124347
- Cdkn2b (cyclin dependent kinase inhibitor 2B): ISO PMID:18558284
- Mcph1 (microcephaly, primary autosomal recessive 1): ISO PMID:20638839
- Atm (ataxia telangiectasia mutated): susceptibility, ISO PMID:17164260
- Jup (junction plakoglobin): ISO PMID:12635138

Shown not to apply (1):
- Comt : no association, ISO PMID:15285606

Identifier: DOID:1380
Synonyms: cancer of endometrium; cancer of the endometrium; endometrial Ca; endometrial cancers; endometrium cancer; endometrium cancers
Parent terms: is a endometriosis; is a uterine cancer; is a Endometrial Neoplasms
Child terms with annotated genes: endometrial carcinoma (8072); gestational trophoblastic neoplasm (10); endometrial stromal tumor (1)
